regulation of morphogenesis of a branching structure
Homo sapiens, Gene Ontology annotations

Any process that modulates the rate, frequency, or extent of branching morphogenesis, the process in which the anatomical structures of branches are generated and organized.

Identifier: GO:0060688
Parent terms: is a regulation of anatomical structure morphogenesis; is a regulation of multicellular organismal process
Regulates: regulates morphogenesis of a branching structure
Child terms with annotated genes: regulation of prostatic bud formation (1); regulation of branching involved in salivary gland morphogenesis (3); regulation of branching involved in lung morphogenesis (2); regulation of branching involved in ureteric bud morphogenesis (19); regulation of blood vessel branching (7); regulation of branching morphogenesis of a nerve (5)
Aspect: biological process
Evidence codes: ISS sequence or structural similarity

Genes annotated directly (2):
- FGFR2 (fibroblast growth factor receptor 2): involved in, ISS
- GDNF (glial cell derived neurotrophic factor): involved in, ISS

Further genes annotated to more specific terms (34):
- ABL1 (ABL proto-oncogene 1, non-receptor tyrosine kinase)
- MAP3K13 (mitogen-activated protein kinase kinase kinase 13)
- TACSTD2 (tumor associated calcium signal transducer 2)
- SIX4 (SIX homeobox 4)
- SIX1 (SIX homeobox 1)
- SOX8 (SRY-box transcription factor 8)
- VEGFA (vascular endothelial growth factor A)
- SIX2 (SIX homeobox 2)
- SOX9 (SRY-box transcription factor 9)
- CTNNB1 (catenin beta 1)
- SULF1 (sulfatase 1)
- TGFB1 (transforming growth factor beta 1)
- MDK (midkine)
- HGF (hepatocyte growth factor)
- TNF (tumor necrosis factor)
- PDGFA (platelet derived growth factor subunit A)
- BCL11A (BCL11 transcription factor A)
- RTN4 (reticulon 4)
- AGT (angiotensinogen)
- LGR4 (leucine rich repeat containing G protein-coupled receptor 4)
- AGTR2 (angiotensin II receptor type 2)
- BMP4 (bone morphogenetic protein 4)
- CTNND1 (catenin delta 1)
- SMO (smoothened, frizzled class receptor)
- HOXB7 (homeobox B7)
- NOG (noggin)
- MAGED1 (MAGE family member D1)
- SIRT6 (sirtuin 6)
- FGF2 (fibroblast growth factor 2)
- BTBD7 (BTB domain containing 7)
- SHOX2 (SHOX homeobox 2)
- LRRK2 (leucine rich repeat kinase 2)
- GREM1 (gremlin 1, DAN family BMP antagonist)
- LHX1 (LIM homeobox 1)
